PMC7923093 F5
Homo sapiens, Enrichr library PFOCR Pathways 2023

Study: PMC7923093
Set type: genes read from a pathway figure of a published paper
Resource: https://pfocr.wikipathways.org/

Genes (60):
ABCE1 ACTR3 AGT APLNR CACNB4 CASP3 CDC50A CHI3L1 CHRNA7 CLIC3 CREBL2 CYP7A1 DHX15 EBF2 GHRHR GOLM2 GRID2 H3C1 H3C10 H3C11 H3C14 H3C15 H3C2 H3C3 H3C4
H3C7 H3C8 HORMAD2 HSP90B1 IGFBP4 LRRC18 MBD1 MEX3C MKRN2 MLPH MRAS MRPL40 NAA11 NDRG3 NOVA1 OTUD5 POLE3 PPP1R2 PRSS54 PTGR2 RABEP1 RAP1A RGS7 RNF185 SAA4
SLC22A5 SRGN SSTR1 TGOLN2 TMEM178A TRPV5 VAPB WIPF1 XKRX XYLB
